Organism: Rattus norvegicus
Source: miEAA, GO Annotations indirect mature

microRNAs (1):
- rno-miR-214-3p

microRNA set: positive regulation of MAPKKK cascade by fibroblast growth factor receptor signaling pathway (GO:0090080)
